Organism: Homo sapiens
Source: TFLink, small-scale evidence (part 2 of 3)

Targets, continued:
- BAK1: chromatin immunoprecipitation assay, inferred by curator [GTRD, KEGG_via_DoRothEA, ORegAnno, PAZAR, ReMap, TFactS_via_DoRothea, TRED]; PMID 29126285, 27899662, 26578589, 22761861, 18971253, 27924024 and 2 more
- SMAD3: chromatin immunoprecipitation assay, inferred by curator [GTRD, ReMap, TRRUST]; PMID 29126285, 29087512, 21900401, 27924024
- FASN: chromatin immunoprecipitation assay, inferred by curator [GTRD, HTRI, ReMap, TRRUST]; PMID 29126285, 11313989, 29087512, 27924024, 10101800, 19861536 and 2 more
- IGF1R: chromatin immunoprecipitation assay, inferred by curator [GTRD, ORegAnno, PAZAR, ReMap, TRED, TRRUST]; PMID 12444079, 11001824, 29126285, 26578589, 18971253, 27924024 and 4 more
- MAPK9: chromatin immunoprecipitation assay, inferred by curator [GTRD, ReMap, TRED]; PMID 29126285, 27924024, 17202159
- EPHA2: chromatin immunoprecipitation assay, inferred by curator [DoRothEA, GTRD, ORegAnno, PAZAR, ReMap, TRED, TRRUST]; PMID 11641774, 29126285, 18431400, 31340985, 26578589, 18971253 and 3 more
- NFATC4: chromatin immunoprecipitation assay, inferred by curator [GTRD, ReMap, TFactS_via_DoRothea, TRED]; PMID 29126285, 14990988, 22761861, 27924024, 17202159
- APC: chromatin immunoprecipitation assay, inferred by curator [FANTOM4_via_DoRothEA, GTRD, ReMap]; PMID 11279192, 29126285, 27924024, 20211142
- LIG3: chromatin immunoprecipitation assay, inferred by curator [GTRD, ReMap, TRED]; PMID 29126285, 27924024, 17202159
- TBP: chromatin immunoprecipitation assay, inferred by curator [GTRD, ReMap, TRED]; PMID 29126285, 27924024, 17202159
- MSH2: chromatin immunoprecipitation assay, electrophoretic mobility shift assay, inferred by curator [DoRothEA, GTRD, HTRI, ReMap, TRED]; PMID 29126285, 8630028, 18431400, 31340985, 27924024, 17202159 and 1 more
- TP53BP2: chromatin immunoprecipitation assay, inferred by curator [GTRD, ReMap, TRED]; PMID 29126285, 27924024, 17202159
- HSP90AB1 (heat shock protein 90 alpha family class B member 1): chromatin immunoprecipitation assay, inferred by curator [GTRD, ReMap, TFactS_via_DoRothea, TRED, TRRUST]; PMID 29126285, 15284248, 22761861, 27924024, 17202159, 29087512
- EZH2: chromatin immunoprecipitation assay, inferred by curator [GTRD, ReMap, TFactS_via_DoRothea, TRED, TRRUST]; PMID 29126285, 15208672, 22761861, 27924024, 21165554, 17202159 and 1 more
- EPCAM: chromatin immunoprecipitation assay, inferred by curator [GTRD, HTRI, ReMap, TRED]; PMID 29126285, 19141643, 27924024, 17202159, 22900683
- PDGFRB: chromatin immunoprecipitation assay, electrophoretic mobility shift assay, inferred by curator [GTRD, HTRI, ORegAnno, PAZAR, ReMap, TRRUST]; PMID 29126285, 18697203, 26578589, 18971253, 27924024, 29087512 and 1 more
- EEF1A1: chromatin immunoprecipitation assay, inferred by curator [DoRothEA, GTRD, TRED]; PMID 18431400, 31340985, 17202159, 27924024
- TAP1 (transporter 1, ATP binding cassette subfamily B member): chromatin immunoprecipitation assay, inferred by curator [DoRothEA, GTRD]; PMID 18431400, 31340985, 27924024
- PRKAB1: chromatin immunoprecipitation assay, inferred by curator [DoRothEA, GTRD, ReMap, TFactS_via_DoRothea, TRED, TRRUST]; PMID 29126285, 18431400, 31340985, 22761861, 27924024, 17202159 and 2 more
- COQ7: chromatin immunoprecipitation assay, inferred by curator [GTRD, ReMap, TRED]; PMID 29126285, 27924024, 17202159
- ACTA2: chromatin immunoprecipitation assay, inferred by curator [DoRothEA, GTRD, ReMap]; PMID 18431400, 31340985, 29126285, 27924024
- CABLES1: chromatin immunoprecipitation assay, inferred by curator [GTRD, TRED, TRRUST]; PMID 17202159, 29087512, 11706030, 27924024
- MARK2: chromatin immunoprecipitation assay, inferred by curator [GTRD, IntAct_via_DoRothEA, ReMap]; PMID 29126285, 20227041, 27924024, 24234451
- E2F3: chromatin immunoprecipitation assay, inferred by curator [GTRD, ORegAnno, PAZAR, ReMap, TRED, TRRUST]; PMID 29126285, 20428827, 26578589, 18971253, 27924024, 17202159 and 1 more
- CXCL8: chromatin immunoprecipitation assay, inferred by curator [GTRD, TRED]; PMID 27924024, 17202159
- ALDH1A3: chromatin immunoprecipitation assay, inferred by curator [GTRD, ORegAnno, PAZAR, ReMap, TRED]; PMID 29126285, 26578589, 18971253, 27924024, 17202159
- MAGEH1: chromatin immunoprecipitation assay, inferred by curator [GTRD, IntAct_via_DoRothEA]; PMID 20227041, 27924024, 24234451
- NFIC: chromatin immunoprecipitation assay, inferred by curator [GTRD, TRED]; PMID 27924024, 17202159
- FOXD1: chromatin immunoprecipitation assay, inferred by curator [GTRD, TRED]; PMID 27924024, 17202159
- RABGGTA (Rab geranylgeranyltransferase subunit alpha): chromatin immunoprecipitation assay, inferred by curator [DoRothEA, GTRD, ORegAnno, PAZAR]; PMID 18431400, 31340985, 26578589, 18971253, 27924024
- SPRING1: chromatin immunoprecipitation assay, inferred by curator [GTRD, IntAct_via_DoRothEA, ReMap]; PMID 29126285, 20227041, 27924024, 24234451
- DGKE: chromatin immunoprecipitation assay, inferred by curator [GTRD, ReMap, TRED]; PMID 29126285, 27924024, 17202159
- DDB2: chromatin immunoprecipitation assay, inferred by curator [DoRothEA, GTRD, KEGG_via_DoRothEA, ORegAnno, PAZAR, ReMap, TRED, TRRUST]; PMID 15927209, 29126285, 16357511, 27899662, 18431400, 12771027 and 9 more
- TYR: chromatin immunoprecipitation assay, inferred by curator [GTRD, TRED]; PMID 27924024, 17202159
- CDK2: chromatin immunoprecipitation assay, inferred by curator [GTRD, TRRUST]; PMID 12732645, 29087512, 27924024
- RPS27L: chromatin immunoprecipitation assay, inferred by curator [DoRothEA, GTRD, ORegAnno, PAZAR, ReMap]; PMID 29126285, 18431400, 31340985, 26578589, 18971253, 27924024
- NOL3: chromatin immunoprecipitation assay, inferred by curator [GTRD, ReMap, TRED]; PMID 29126285, 27924024, 17202159
- ALKBH2: chromatin immunoprecipitation assay, inferred by curator [GTRD, TRRUST]; PMID 29087512, 20661249, 27924024
- KRT8: chromatin immunoprecipitation assay, inferred by curator [DoRothEA, GTRD, ReMap]; PMID 18431400, 31340985, 29126285, 27924024
- IL15RA: chromatin immunoprecipitation assay, inferred by curator [GTRD, TRED]; PMID 27924024, 17202159
- STATH: chromatin immunoprecipitation assay, inferred by curator [GTRD, IntAct_via_DoRothEA]; PMID 20227041, 27924024, 24234451
- FUS: chromatin immunoprecipitation assay, inferred by curator [GTRD, ReMap, TRRUST]; PMID 27924024, 29087512, 29126285, 12364590
- ABCC3: chromatin immunoprecipitation assay, inferred by curator [GTRD, ReMap, TRED]; PMID 29126285, 27924024, 17202159
- BLM: chromatin immunoprecipitation assay, inferred by curator [GTRD, ReMap, TRED]; PMID 29126285, 27924024, 17202159
- STEAP3: chromatin immunoprecipitation assay, inferred by curator [DoRothEA, GTRD, KEGG_via_DoRothEA, ORegAnno, PAZAR]; PMID 27899662, 18431400, 31340985, 26578589, 18971253, 27924024
- RB1: chromatin immunoprecipitation assay, electrophoretic mobility shift assay, inferred by curator [DoRothEA, FANTOM4_via_DoRothEA, GTRD, HTRI, ORegAnno, ReMap, TFactS_via_DoRothea, TRED, TRRUST]; PMID 29126285, 1608930, 18431400, 31340985, 26578589, 20211142 and 7 more
- AKT1: chromatin immunoprecipitation assay, inferred by curator [GTRD, TRED, TRRUST]; PMID 17202159, 29087512, 12485897, 27924024
- GADD45A: chromatin immunoprecipitation assay, inferred by curator [DoRothEA, GTRD, KEGG_via_DoRothEA, ORegAnno, PAZAR, ReMap, TRED, TRRUST]; PMID 29126285, 18350249, 27899662, 18431400, 10566557, 31340985 and 11 more
- GPX1: chromatin immunoprecipitation assay, inferred by curator [DoRothEA, GTRD, HTRI, ORegAnno, PAZAR, ReMap]; PMID 29126285, 18431400, 31340985, 26578589, 18971253, 27924024 and 2 more
- ERBB2: chromatin immunoprecipitation assay, inferred by curator [GTRD, TRED]; PMID 27924024, 17202159
- FDXR: chromatin immunoprecipitation assay, inferred by curator [DoRothEA, GTRD, ReMap, TRED, TRRUST]; PMID 29126285, 18431400, 31340985, 27924024, 17202159, 29087512 and 1 more
- VDR: chromatin immunoprecipitation assay, inferred by curator [DoRothEA, GTRD, ORegAnno, PAZAR]; PMID 18431400, 31340985, 26578589, 18971253, 27924024
- CHEK2: chromatin immunoprecipitation assay, inferred by curator [GTRD, ReMap, TRED, TRRUST]; PMID 29126285, 27924024, 17202159, 29087512, 10531348
- FRMD5: chromatin immunoprecipitation assay, inferred by curator [GTRD, ORegAnno, PAZAR, ReMap, TRRUST]; PMID 29126285, 26578589, 19139068, 18971253, 27924024, 29087512
- SMAD4: chromatin immunoprecipitation assay, inferred by curator [GTRD, ORegAnno]; PMID 21421563, 27924024, 26578589
- NFS1: chromatin immunoprecipitation assay, inferred by curator [GTRD, IntAct_via_DoRothEA, ReMap]; PMID 29126285, 20227041, 27924024, 24234451
- TP53INP1: chromatin immunoprecipitation assay, inferred by curator [DoRothEA, GTRD, ReMap, TRED]; PMID 29126285, 18431400, 31340985, 27924024, 17202159
- KLF6: chromatin immunoprecipitation assay, inferred by curator [GTRD, ReMap, TRED]; PMID 29126285, 27924024, 17202159
- CDK9: chromatin immunoprecipitation assay, inferred by curator [FANTOM4_via_DoRothEA, GTRD]; PMID 27924024, 16741955, 20211142
- UHRF1: chromatin immunoprecipitation assay, inferred by curator [GTRD, TRRUST]; PMID 19501055, 29087512, 27924024, 18220474
- AQP1: chromatin immunoprecipitation assay, inferred by curator [GTRD, TRED]; PMID 27924024, 17202159
- EPB41L4B: chromatin immunoprecipitation assay, inferred by curator [GTRD, IntAct_via_DoRothEA]; PMID 21741598, 27924024, 24234451
- SYK (spleen associated tyrosine kinase): chromatin immunoprecipitation assay, inferred by curator [GTRD, ORegAnno, PAZAR, ReMap, TRED]; PMID 29126285, 26578589, 18971253, 27924024, 17202159
- XRCC5 (X-ray repair cross complementing 5): chromatin immunoprecipitation assay, inferred by curator [GTRD, TRED]; PMID 27924024, 17202159
- PAGR1: chromatin immunoprecipitation assay, inferred by curator [GTRD, ReMap, TRED]; PMID 29126285, 27924024, 17202159
- CCNH: chromatin immunoprecipitation assay, inferred by curator [GTRD, ReMap, TRED]; PMID 29126285, 27924024, 17202159
- CD82: chromatin immunoprecipitation assay, electrophoretic mobility shift assay, inferred by curator [DoRothEA, GTRD, HTRI, KEGG_via_DoRothEA, ReMap, TRED, TRRUST]; PMID 29126285, 27899662, 18431400, 31340985, 27924024, 17202159 and 3 more
- TP53I11: chromatin immunoprecipitation assay, inferred by curator [GTRD, TRED]; PMID 27924024, 17202159
- CGA (glycoprotein hormones, alpha polypeptide): chromatin immunoprecipitation assay, inferred by curator [GTRD, TRED]; PMID 27924024, 17202159
- GGCX: chromatin immunoprecipitation assay, inferred by curator [GTRD, ReMap, TRRUST]; PMID 29087512, 8642300, 29126285, 27924024
- TNFRSF10A: chromatin immunoprecipitation assay, inferred by curator [DoRothEA, GTRD, HTRI, KEGG_via_DoRothEA, ReMap, TFactS_via_DoRothea, TRED, TRRUST]; PMID 29126285, 27899662, 11313989, 31340985, 18431400, 22761861 and 5 more
- CCND1: chromatin immunoprecipitation assay, inferred by curator [GTRD, ORegAnno, PAZAR, ReMap, TRED, TRRUST]; PMID 29126285, 12808109, 26578589, 18971253, 27924024, 17202159 and 1 more
- FOS: chromatin immunoprecipitation assay, inferred by curator [FANTOM4_via_DoRothEA, GTRD, ReMap, TRED]; PMID 29126285, 20211142, 8668332, 10348347, 27924024, 17202159
- BLTP3A: chromatin immunoprecipitation assay, inferred by curator [GTRD, ReMap, TRRUST]; PMID 29087512, 29126285, 27924024, 18220474
- HSF1: chromatin immunoprecipitation assay, inferred by curator [GTRD, ReMap, TRRUST]; PMID 20180806, 29087512, 29126285, 27924024
- KLKB1: chromatin immunoprecipitation assay, inferred by curator [GTRD, TRED]; PMID 27924024, 17202159
- SESN2: chromatin immunoprecipitation assay, inferred by curator [GTRD, ReMap, TRED]; PMID 29126285, 27924024, 17202159
- IL2: inferred by curator [TRED]; PMID 17202159
- TNFRSF10C: chromatin immunoprecipitation assay, inferred by curator [DoRothEA, GTRD, KEGG_via_DoRothEA]; PMID 18431400, 31340985, 27924024, 27899662
- MUC2: inferred by curator [HTRI, TFactS_via_DoRothea, TRED, TRRUST]; PMID 12374798, 22761861, 17202159, 29087512, 22900683
- BIRC8: inferred by curator [ORegAnno, PAZAR, TRED]; PMID 17202159, 18971253, 26578589
- FGF2: chromatin immunoprecipitation assay, inferred by curator [GTRD, ORegAnno, PAZAR, ReMap, TRRUST]; PMID 29126285, 10029407, 26578589, 18971253, 27924024, 29087512
- STMN1: chromatin immunoprecipitation assay, inferred by curator [GTRD, TRED]; PMID 27924024, 17202159
- PYCARD: chromatin immunoprecipitation assay, inferred by curator [DoRothEA, GTRD]; PMID 18431400, 31340985, 27924024
- PRODH: inferred by curator [ORegAnno, PAZAR, TFactS_via_DoRothea, TRED]; PMID 18794809, 26578589, 22761861, 18971253, 17202159
- S100A4: chromatin immunoprecipitation assay, inferred by curator [GTRD, TRED]; PMID 27924024, 17202159
- SSTR2: chromatin immunoprecipitation assay, inferred by curator [GTRD, TRED, TRRUST]; PMID 17202159, 29087512, 14695784, 27924024
- XPC: chromatin immunoprecipitation assay, inferred by curator [GTRD, ReMap, TRED, TRRUST]; PMID 15927209, 29126285, 16357511, 12771027, 22336944, 27924024 and 3 more
- CARM1: chromatin immunoprecipitation assay, inferred by curator [GTRD, ReMap, TRRUST]; PMID 29087512, 20462455, 29126285, 27924024
- IL15: chromatin immunoprecipitation assay, inferred by curator [GTRD, ReMap, TRED]; PMID 29126285, 27924024, 17202159
- PPARGC1A (PPARG coactivator 1 alpha): chromatin immunoprecipitation assay, inferred by curator [GTRD, ReMap, TRRUST]; PMID 29087512, 29126285, 27924024, 19139068
- BCL2 (BCL2 apoptosis regulator): chromatin immunoprecipitation assay, inferred by curator [GTRD, TRED, TRRUST]; PMID 17693666, 11313951, 21859835, 20428827, 9000137, 27924024 and 3 more
- TP53AIP1: chromatin immunoprecipitation assay, inferred by curator [GTRD, IntAct_via_DoRothEA, KEGG_via_DoRothEA, ReMap]; PMID 29126285, 17719542, 24234451, 27899662, 27924024
- IER3: chromatin immunoprecipitation assay, inferred by curator [GTRD, HTRI, TRED, TRRUST]; PMID 12360408, 27924024, 17202159, 29087512, 22900683
- SERPINB5: chromatin immunoprecipitation assay, inferred by curator [DoRothEA, GTRD, KEGG_via_DoRothEA, ORegAnno, PAZAR, ReMap, TFactS_via_DoRothea, TRED]; PMID 29126285, 27899662, 18431400, 31340985, 26578589, 22761861 and 5 more
- MYC: chromatin immunoprecipitation assay, inferred by curator [FANTOM4_via_DoRothEA, GTRD, HTRI, ORegAnno, PAZAR, ReMap, TRED, TRRUST]; PMID 8494784, 29126285, 26578589, 20211142, 16107691, 18971253 and 8 more
- SLC2A1: chromatin immunoprecipitation assay, inferred by curator [GTRD, ORegAnno, PAZAR, ReMap, TRRUST]; PMID 29126285, 26578589, 22483234, 18971253, 27924024, 29087512
- IGFBP3: chromatin immunoprecipitation assay, inferred by curator [DoRothEA, GTRD, KEGG_via_DoRothEA, ReMap, TRED, TRRUST]; PMID 29126285, 27899662, 18431400, 31340985, 27924024, 10101800 and 2 more
- ADGRB2: chromatin immunoprecipitation assay, inferred by curator [GTRD, ORegAnno, PAZAR, ReMap, TRED]; PMID 29126285, 26578589, 18971253, 27924024, 17202159
- IPO7: chromatin immunoprecipitation assay, inferred by curator [GTRD, ReMap, TRRUST]; PMID 29087512, 22284678, 29126285, 27924024
- CDKN1A: chromatin immunoprecipitation assay, electrophoretic mobility shift assay, inferred by curator [DoRothEA, GTRD, HTRI, IntAct_via_DoRothEA, KEGG_via_DoRothEA, ORegAnno, PAZAR, ReMap, TRED, TRRUST]; PMID 14612423, 18645021, 10522058, 10499591, 27899662, 17996705 and 74 more
- EGFR: chromatin immunoprecipitation assay, inferred by curator [DoRothEA, GTRD, ORegAnno, PAZAR, ReMap, TFactS_via_DoRothea, TRED, TRRUST]; PMID 8152794, 29126285, 10029407, 18431400, 31340985, 26578589 and 5 more
- GC: chromatin immunoprecipitation assay, inferred by curator [GTRD, TRRUST]; PMID 8642300, 29087512, 27924024
- P2RX4: chromatin immunoprecipitation assay, inferred by curator [GTRD, TRED]; PMID 27924024, 17202159
- NLRC4: chromatin immunoprecipitation assay, inferred by curator [DoRothEA, GTRD, TRED, TRRUST]; PMID 18431400, 31340985, 15580302, 27924024, 17202159, 29087512
- PLPPR1: chromatin immunoprecipitation assay, inferred by curator [GTRD, TRED, TRRUST]; PMID 17202159, 29087512, 27924024, 12135761
- RECQL4: chromatin immunoprecipitation assay, inferred by curator [GTRD, ReMap, TRRUST]; PMID 29087512, 29126285, 27924024, 15674334
- ADGRB1 (adhesion G protein-coupled receptor B1): chromatin immunoprecipitation assay, inferred by curator [DoRothEA, GTRD, ReMap, TRED, TRRUST]; PMID 29126285, 18431400, 31340985, 11875720, 27924024, 17202159 and 1 more
- VCAN: chromatin immunoprecipitation assay, inferred by curator [DoRothEA, GTRD, ORegAnno, PAZAR, TFactS_via_DoRothea, TRED, TRRUST]; PMID 31340985, 18431400, 26578589, 22761861, 18971253, 27924024 and 3 more
- MAP4: chromatin immunoprecipitation assay, inferred by curator [GTRD, ReMap, TRED, TRRUST]; PMID 29126285, 27924024, 19411072, 17202159, 29087512
- GCLM: chromatin immunoprecipitation assay, inferred by curator [GTRD, ReMap, TRED]; PMID 29126285, 27924024, 17202159
- TNFRSF10D: chromatin immunoprecipitation assay, inferred by curator [DoRothEA, GTRD, HTRI, KEGG_via_DoRothEA, ReMap]; PMID 29126285, 27899662, 18431400, 31340985, 16230375, 27924024 and 1 more
- TP53BP1: chromatin immunoprecipitation assay, inferred by curator [GTRD, ReMap, TRED]; PMID 29126285, 27924024, 17202159
- CCNA1: chromatin immunoprecipitation assay, inferred by curator [GTRD, TRED, TRRUST]; PMID 17202159, 27924024, 29087512, 17530187
- PEG3: chromatin immunoprecipitation assay, inferred by curator [ReMap, TFactS_via_DoRothea, TRED]; PMID 17202159, 29126285, 22761861, 11679586
- COP1: chromatin immunoprecipitation assay, inferred by curator [DoRothEA, GTRD, KEGG_via_DoRothEA, ReMap]; PMID 29126285, 27899662, 18431400, 31340985, 27924024
- ARID3A: chromatin immunoprecipitation assay, inferred by curator [DoRothEA, GTRD, ORegAnno, PAZAR, ReMap, TRED]; PMID 29126285, 18431400, 31340985, 26578589, 18971253, 27924024 and 1 more
- PLK1: chromatin immunoprecipitation assay, inferred by curator [GTRD, TFactS_via_DoRothea, TRED, TRRUST]; PMID 22761861, 27924024, 15016801, 24076372, 17202159, 29087512
- STAT3: chromatin immunoprecipitation assay, inferred by curator [GTRD, ReMap, TRED, TRRUST]; PMID 29126285, 20043094, 27924024, 11809683, 17202159, 29087512 and 1 more
- TCEAL1: chromatin immunoprecipitation assay, electrophoretic mobility shift assay, inferred by curator [FANTOM4_via_DoRothEA, GTRD, HTRI, ReMap, TRRUST]; PMID 29126285, 20421190, 20211142, 27924024, 10837373, 16061257 and 2 more
- AMH: chromatin immunoprecipitation assay, inferred by curator [GTRD, ReMap, TRED]; PMID 29126285, 27924024, 17202159
- DNMT1: chromatin immunoprecipitation assay, inferred by curator [GTRD, TRRUST]; PMID 21478913, 20570896, 27924024, 18555750, 24006445, 29087512
- HIC1: chromatin immunoprecipitation assay, inferred by curator [DoRothEA, FANTOM4_via_DoRothEA, GTRD, TFactS_via_DoRothea, TRED]; PMID 18431400, 31340985, 16301995, 20211142, 22761861, 27924024 and 2 more
- ABCB1 (ATP binding cassette subfamily B member 1): chromatin immunoprecipitation assay, inferred by curator [GTRD, TRED, TRRUST]; PMID 10029407, 18234965, 27924024, 17202159, 29087512
- CHUK: chromatin immunoprecipitation assay, inferred by curator [GTRD, ReMap, TRED, TRRUST]; PMID 29126285, 15469934, 27924024, 17202159, 29087512
- TP73: chromatin immunoprecipitation assay, inferred by curator [DoRothEA, FANTOM4_via_DoRothEA, GTRD, KEGG_via_DoRothEA, ORegAnno, PAZAR, ReMap, TRED, TRRUST]; PMID 12032848, 11238924, 29126285, 27899662, 18431400, 16990849 and 8 more
- FAS: chromatin immunoprecipitation assay, inferred by curator [DoRothEA, GTRD, KEGG_via_DoRothEA, ORegAnno, PAZAR, ReMap, TRED, TRRUST]; PMID 29126285, 12788915, 27899662, 18431400, 11313989, 31340985 and 7 more
- MDM2: chromatin immunoprecipitation assay, inferred by curator [DoRothEA, GTRD, HTRI, IntAct_via_DoRothEA, KEGG_via_DoRothEA, ORegAnno, PAZAR, ReMap, TFactS_via_DoRothea, TRED, TRRUST]; PMID 29126285, 27899662, 31340985, 15851483, 9071998, 27924024 and 28 more
- CCNB2: chromatin immunoprecipitation assay, inferred by curator [GTRD, TRRUST]; PMID 12889596, 29087512, 27924024
- LIG4: chromatin immunoprecipitation assay, inferred by curator [GTRD, ReMap, TRED]; PMID 29126285, 27924024, 17202159
- CDH13: chromatin immunoprecipitation assay, inferred by curator [GTRD, ORegAnno, PAZAR, TRED]; PMID 17202159, 18971253, 27924024, 26578589
- ADARB1: chromatin immunoprecipitation assay, inferred by curator [GTRD, ORegAnno, ReMap]; PMID 29126285, 15843459, 27924024, 26578589
- BDKRB1: chromatin immunoprecipitation assay, inferred by curator [GTRD, ReMap, TRED]; PMID 29126285, 27924024, 17202159
- ELF4 (E74 like ETS transcription factor 4): chromatin immunoprecipitation assay, inferred by curator [GTRD, ReMap, TFactS_via_DoRothea, TRRUST]; PMID 29126285, 20805247, 22761861, 27924024, 29087512
- INTS7: chromatin immunoprecipitation assay, inferred by curator [GTRD, ORegAnno, PAZAR, ReMap, TFactS_via_DoRothea]; PMID 29126285, 18213392, 26578589, 22761861, 18971253, 27924024
- SLC6A6: chromatin immunoprecipitation assay, inferred by curator [GTRD, ORegAnno, PAZAR, ReMap, TRRUST]; PMID 29126285, 16734743, 26578589, 18971253, 27924024, 29087512
- ABCC1: chromatin immunoprecipitation assay, inferred by curator [GTRD, ORegAnno, PAZAR, TRED]; PMID 17202159, 18971253, 27924024, 26578589
- MBD4: chromatin immunoprecipitation assay, inferred by curator [GTRD, ReMap, TRED]; PMID 29126285, 27924024, 17202159
- BIRC2: chromatin immunoprecipitation assay, inferred by curator [GTRD, ReMap, TRED]; PMID 29126285, 27924024, 17202159
- CYFIP2: chromatin immunoprecipitation assay, inferred by curator [GTRD, TRRUST]; PMID 27924024, 29087512, 15856024
- VEGFA (vascular endothelial growth factor A): chromatin immunoprecipitation assay, inferred by curator [GTRD, ReMap, TFactS_via_DoRothea, TRED, TRRUST]; PMID 29126285, 11559575, 22761861, 27924024, 17202159, 29087512 and 1 more

Transcription factor: TP53 (tumor protein p53)
